carboxylic acid transmembrane transport (GO:1905039)
Homo sapiens, miEAA, GO Annotations indirect mature

microRNAs (160):
hsa-let-7b-5p, hsa-miR-1-3p, hsa-miR-1202, hsa-miR-124-3p, hsa-miR-125b-5p, hsa-miR-1267, hsa-miR-128-3p, hsa-miR-129-5p, hsa-miR-1291, hsa-miR-1323, hsa-miR-134-5p, hsa-miR-1343-3p, hsa-miR-145-5p, hsa-miR-16-5p, hsa-miR-1825, hsa-miR-186-5p, hsa-miR-188-5p, hsa-miR-190a-3p, hsa-miR-1914-3p, hsa-miR-1972, hsa-miR-199a-5p, hsa-miR-199b-5p, hsa-miR-21-5p, hsa-miR-216a-3p, hsa-miR-223-3p,
hsa-miR-224-5p, hsa-miR-23b-3p, hsa-miR-27a-3p, hsa-miR-27b-3p, hsa-miR-29a-3p, hsa-miR-29b-3p, hsa-miR-29c-3p, hsa-miR-302a-5p, hsa-miR-302c-5p, hsa-miR-30a-3p, hsa-miR-30d-3p, hsa-miR-30e-3p, hsa-miR-3117-5p, hsa-miR-3148, hsa-miR-3180-5p, hsa-miR-3194-3p, hsa-miR-320a-3p, hsa-miR-339-5p, hsa-miR-33a-3p, hsa-miR-33a-5p, hsa-miR-33b-5p, hsa-miR-345-5p, hsa-miR-34b-3p, hsa-miR-3529-5p, hsa-miR-361-3p,
hsa-miR-3663-3p, hsa-miR-367-5p, hsa-miR-3672, hsa-miR-3680-3p, hsa-miR-3681-3p, hsa-miR-3714, hsa-miR-374a-5p, hsa-miR-374b-5p, hsa-miR-376a-2-5p, hsa-miR-376a-3p, hsa-miR-376a-5p, hsa-miR-377-5p, hsa-miR-379-5p, hsa-miR-380-5p, hsa-miR-3910, hsa-miR-3936, hsa-miR-3942-3p, hsa-miR-3972, hsa-miR-3978, hsa-miR-425-5p, hsa-miR-4294, hsa-miR-4307, hsa-miR-431-5p, hsa-miR-4324, hsa-miR-4423-5p,
hsa-miR-4438, hsa-miR-4451, hsa-miR-4503, hsa-miR-451a, hsa-miR-4650-3p, hsa-miR-4719, hsa-miR-4733-5p, hsa-miR-4755-3p, hsa-miR-484, hsa-miR-488-3p, hsa-miR-491-3p, hsa-miR-495-3p, hsa-miR-5002-5p, hsa-miR-5003-3p, hsa-miR-5006-5p, hsa-miR-5011-5p, hsa-miR-506-3p, hsa-miR-506-5p, hsa-miR-508-5p, hsa-miR-5100, hsa-miR-513a-5p, hsa-miR-5194, hsa-miR-5195-3p, hsa-miR-520d-5p, hsa-miR-524-5p,
hsa-miR-548a-3p, hsa-miR-548ae-3p, hsa-miR-548ah-3p, hsa-miR-548aj-3p, hsa-miR-548am-3p, hsa-miR-548aq-3p, hsa-miR-548ar-3p, hsa-miR-548az-3p, hsa-miR-548e-3p, hsa-miR-548f-3p, hsa-miR-548j-3p, hsa-miR-548m, hsa-miR-548o-3p, hsa-miR-548x-3p, hsa-miR-552-5p, hsa-miR-5582-3p, hsa-miR-5582-5p, hsa-miR-563, hsa-miR-5681a, hsa-miR-5691, hsa-miR-576-5p, hsa-miR-605-5p, hsa-miR-6074, hsa-miR-6086, hsa-miR-6124,
hsa-miR-615-3p, hsa-miR-6501-5p, hsa-miR-6504-3p, hsa-miR-655-5p, hsa-miR-656-3p, hsa-miR-6730-5p, hsa-miR-6738-5p, hsa-miR-6742-3p, hsa-miR-6761-5p, hsa-miR-6783-3p, hsa-miR-6792-5p, hsa-miR-6805-3p, hsa-miR-6814-5p, hsa-miR-6815-3p, hsa-miR-6852-5p, hsa-miR-6864-3p, hsa-miR-6866-3p, hsa-miR-7-5p, hsa-miR-7109-3p, hsa-miR-7151-3p, hsa-miR-7154-5p, hsa-miR-7162-3p, hsa-miR-744-3p, hsa-miR-7850-5p, hsa-miR-8055,
hsa-miR-8060, hsa-miR-873-5p, hsa-miR-890, hsa-miR-892c-5p, hsa-miR-9-3p, hsa-miR-9-5p, hsa-miR-924, hsa-miR-936, hsa-miR-939-3p, hsa-miR-98-5p
